Set: PMC5929452 F3
Species: Homo sapiens
Database: Enrichr library PFOCR Pathways 2023
Study: PMC5929452
Set type: genes read from a pathway figure of a published paper
Resource: https://pfocr.wikipathways.org/

Genes (116):
- FGF13 (fibroblast growth factor 13)
- PIK3C2B (phosphatidylinositol-4-phosphate 3-kinase catalytic subunit type 2 beta)
- OSMR (oncostatin M receptor)
- E2F2 (E2F transcription factor 2)
- HRAS (HRas proto-oncogene, GTPase)
- ASCL1 (achaete-scute family bHLH transcription factor 1)
- FLT4 (fms related receptor tyrosine kinase 4)
- GNG11 (G protein subunit gamma 11)
- ANGPT2 (angiopoietin 2)
- EGFR (epidermal growth factor receptor)
- GNG3 (G protein subunit gamma 3)
- COMP (cartilage oligomeric matrix protein)
- IL7R (interleukin 7 receptor)
- ERG (ETS transcription factor ERG)
- RAB3A (RAB3A, member RAS oncogene family)
- ADM (adrenomedullin)
- BAD (BCL2 associated agonist of cell death)
- VEGFA (vascular endothelial growth factor A)
- GNB4 (G protein subunit beta 4)
- THBD (thrombomodulin)
- EPOR (erythropoietin receptor)
- RB1 (RB transcriptional corepressor 1)
- TSC1 (TSC complex subunit 1)
- PTGER4 (prostaglandin E receptor 4)
- KCNK3 (potassium two pore domain channel subfamily K member 3)
- SKIL (SKI like proto-oncogene)
- MYC (MYC proto-oncogene, bHLH transcription factor)
- NFATC2 (nuclear factor of activated T cells 2)
- ETS2 (ETS proto-oncogene 2, transcription factor)
- IGFBP7 (insulin like growth factor binding protein 7)
- IGFBP2 (insulin like growth factor binding protein 2)
- HIF1AN (hypoxia inducible factor 1 subunit alpha inhibitor)
- GNGT2 (G protein subunit gamma transducin 2)
- EGR1 (early growth response 1)
- NFE2 (nuclear factor, erythroid 2)
- ATF4 (activating transcription factor 4)
- LPAR4 (lysophosphatidic acid receptor 4)
- PGF (placental growth factor)
- MYBL2 (MYB proto-oncogene like 2)
- KIT (KIT proto-oncogene, receptor tyrosine kinase)
- SYK (spleen associated tyrosine kinase)
- KRAS (KRas proto-oncogene, GTPase)
- EGF (epidermal growth factor)
- RELA (RELA proto-oncogene, NF-kB subunit)
- PDGFD (platelet derived growth factor D)
- IFNA17 (interferon alpha 17)
- TP53 (tumor protein p53)
- JAK3 (Janus kinase 3)
- PTEN (phosphatase and tensin homolog)
- CSF3 (colony stimulating factor 3)
- PIK3R1 (phosphoinositide-3-kinase regulatory subunit 1)
- IDH1 (isocitrate dehydrogenase (NADP(+)) 1)
- AKT2 (AKT serine/threonine kinase 2)
- FGF11 (fibroblast growth factor 11)
- IGF1 (insulin like growth factor 1)
- KDF1 (keratinocyte differentiation factor 1)
- SHC2 (SHC adaptor protein 2)
- TLR2 (toll like receptor 2)
- NGFR (nerve growth factor receptor)
- RARA (retinoic acid receptor alpha)
- ITGAV (integrin subunit alpha V)
- TCF3 (transcription factor 3)
- CASP7 (caspase 7)
- TIE1 (tyrosine kinase with immunoglobulin like and EGF like domains 1)
- STAT3 (signal transducer and activator of transcription 3)
- PIK3CA (phosphatidylinositol-4,5-bisphosphate 3-kinase catalytic subunit alpha)
- E2F1 (E2F transcription factor 1)
- IGH (immunoglobulin heavy locus)
- EDNRB (endothelin receptor type B)
- PRKCA (protein kinase C alpha)
- MGP (matrix Gla protein)
- MGMT (O-6-methylguanine-DNA methyltransferase)
- CAR9
- CHUK (component of inhibitor of nuclear factor kappa B kinase complex)
- MAPK1 (mitogen-activated protein kinase 1)
- RAF1 (Raf-1 proto-oncogene, serine/threonine kinase)
- BCL2 (BCL2 apoptosis regulator)
- CCNE1 (cyclin E1)
- TGFA (transforming growth factor alpha)
- ETS1 (ETS proto-oncogene 1, transcription factor)
- HSF2 (heat shock transcription factor 2)
- FOXM1 (forkhead box M1)
- KDM5B (lysine demethylase 5B)
- TJP2 (tight junction protein 2)
- TEK (TEK receptor tyrosine kinase)
- MMP7 (matrix metallopeptidase 7)
- NF1 (neurofibromin 1)
- MYCN (MYCN proto-oncogene, bHLH transcription factor)
- RPTOR (regulatory associated protein of MTOR complex 1)
- EPHA1 (EPH receptor A1)
- CA9 (carbonic anhydrase 9)
- IGF2 (insulin like growth factor 2)
- SOS2 (SOS Ras/Rho guanine nucleotide exchange factor 2)
- RUNX3 (RUNX family transcription factor 3)
- IL12RB1 (interleukin 12 receptor subunit beta 1)
- EP300 (EP300 lysine acetyltransferase)
- PGR (progesterone receptor)
- YWHAH (tyrosine 3-monooxygenase/tryptophan 5-monooxygenase activation protein eta)
- RHEB (Ras homolog, mTORC1 binding)
- FGF7 (fibroblast growth factor 7)
- E2F3 (E2F transcription factor 3)
- LIG4 (DNA ligase 4)
- CTNNB1 (catenin beta 1)
- TBX2 (T-box transcription factor 2)
- RELN (reelin)
- NFYA (nuclear transcription factor Y subunit alpha)
- ATF2 (activating transcription factor 2)
- LAMA4 (laminin subunit alpha 4)
- NFATC1 (nuclear factor of activated T cells 1)
- EPO (erythropoietin)
- PDGFRA (platelet derived growth factor receptor alpha)
- GABPA (GA binding protein transcription factor subunit alpha)
- CD40 (CD40 molecule)
- SP1 (Sp1 transcription factor)
- CAMSAP2 (calmodulin regulated spectrin associated protein family member 2)
- TNC (tenascin C)
